Organism: Homo sapiens
Source: miEAA, miRPathDB GO Biological process mature

microRNAs (2):
- hsa-miR-199a-5p
- hsa-miR-199b-5p

microRNA set: metanephric nephron tubule morphogenesis
